Organism: Mus musculus
Source: Gene Ontology annotations
Aspect: biological process
Evidence codes: IEA electronic annotation; ISO sequence orthology

Genes annotated directly (2):
- Rgs4 (regulator of G-protein signaling 4): involved in, ISO
- Rgs2 (regulator of G-protein signaling 2): involved in, ISO; IEA

GO term: negative regulation of glycine import across plasma membrane
Any process that stops, prevents or reduces the frequency, rate or extent of glycine import into a cell.
Identifier: GO:1900924
Synonyms: down regulation of glycine import; down-regulation of glycine import; downregulation of glycine import
Parent terms: is a negative regulation of organic acid transport; is a negative regulation of transmembrane transport; is a negative regulation of amino acid transport; is a regulation of glycine import across plasma membrane
Regulates: negatively regulates glycine import across plasma membrane
